Organism: Homo sapiens
Source: miEAA, miRTarBase mature

microRNAs (3):
hsa-miR-146a-5p, hsa-miR-26b-5p, hsa-miR-335-5p

microRNA set: ITGB2
